# 2-METHOXYESTRADIOL

Organism: Homo sapiens
Source: DGIdb

Targets (11):
- PTEN (phosphatase and tensin homolog): JAX-CKB
- EHMT2 (euchromatic histone lysine methyltransferase 2): DTC
- ATF2 (activating transcription factor 2): NCI
- GPER1 (G protein-coupled estrogen receptor 1): agonist; GuideToPharmacology
- MAPK8 (mitogen-activated protein kinase 8): NCI
- CCN2 (cellular communication network factor 2): NCI
- NFE2L2 (NFE2 like bZIP transcription factor 2): DTC
- HIF1A (hypoxia inducible factor 1 subunit alpha): TTD
- GLP1R (glucagon like peptide 1 receptor): DTC
- MAPK14 (mitogen-activated protein kinase 14): NCI
- GMNN (geminin DNA replication inhibitor): DTC
